Relations of Homo sapiens TRIM23 in curated interaction databases, through Pathway Commons

TRIM23 interacts with ACACA (BioGRID) [PMID 35844135]; ACACB (BioGRID) [PMID 35844135]; ACTN4 (BioGRID) [PMID 26871637]; AKTIP (IntAct/BioGRID) [PMID 19549727]; ALB (BioGRID) [PMID 35844135]; ALDOA (BioGRID) [PMID 35844135]; ANKRD36BP1 (IntAct/BioGRID) [PMID 25416956]; ANKRD55 (IntAct/BioGRID) [PMID 32296183]; ANO1 (BioGRID) [PMID 33957127]; AP3M1 (IntAct/BioGRID) [PMID 32296183]; APOB (BioGRID) [PMID 35844135]; AQP1 (IntAct/BioGRID) [PMID 25416956, 32296183]; ARCN1 (BioGRID) [PMID 35844135]; ARF6 (IntAct) [PMID 17353931]; ARFGAP1 (IntAct/BioGRID) [PMID 25416956]; ARHGEF3 (IntAct/BioGRID) [PMID 25416956, 29892012, 31515488]; ARNT2 (IntAct/BioGRID) [PMID 24722188]; ATP5F1A (BioGRID) [PMID 35844135]; ATPAF2 (IntAct/BioGRID) [PMID 25416956, 25910212, 31515488]; ATXN1 (IntAct) [PMID 32814053]; ATXN7 (IntAct/BioGRID) [PMID 21078624]; BAG1 (IntAct/BioGRID) [PMID 19060904, 25416956]; BAZ2B (IntAct/BioGRID) [PMID 21516116]; BICRAL (IntAct/BioGRID) [PMID 32296183]; BRME1 (IntAct/BioGRID/HPRD) [PMID 16189514, 25416956].
TRIM23 interacts with C1orf35 (BioGRID) [PMID 35844135]; C2CD6 (IntAct/BioGRID) [PMID 32296183]; C8orf33 (IntAct/BioGRID) [PMID 25416956]; CARD9 (IntAct/BioGRID) [PMID 25416956, 31515488]; CASP12 (BioGRID) [PMID 35844135]; CASP6 (IntAct) [PMID 32814053]; CBX8 (IntAct/BioGRID) [PMID 32296183]; CCDC13 (IntAct/BioGRID) [PMID 32296183]; CCDC146 (IntAct/BioGRID) [PMID 25416956]; CCDC25 (IntAct/BioGRID) [PMID 25416956]; CCDC33 (BioGRID) [PMID 32296183]; CCHCR1 (IntAct) [PMID 30886144]; CCT4 (BioGRID) [PMID 35844135]; CCT5 (BioGRID) [PMID 35844135]; CDC20B (IntAct/BioGRID) [PMID 25416956]; CDC73 (IntAct/BioGRID) [PMID 32296183]; CDR2 (IntAct/BioGRID) [PMID 25416956, 32296183]; CEP162 (BioGRID) [PMID 35844135]; CFAP53 (IntAct/BioGRID) [PMID 25416956]; CIMIP4 (IntAct/BioGRID) [PMID 32296183]; CMPK1 (BioGRID) [PMID 35844135]; COX5B (IntAct/BioGRID) [PMID 21516116, 25416956, 31515488]; CPNE7 (IntAct/BioGRID) [PMID 32296183]; CRB1 (BioGRID) [PMID 35844135]; CREB5 (IntAct/BioGRID) [PMID 25416956].
TRIM23 interacts with CSRP2 (IntAct/BioGRID) [PMID 32296183]; CUL3 (BioGRID) [PMID 35563538]; CWF19L2 (IntAct/BioGRID) [PMID 32296183]; CXCL14 (IntAct/BioGRID) [PMID 25416956]; CYB5R3 (BioGRID) [PMID 35844135]; CYTH1 (BioGRID/HPRD) [PMID 10748148]; CYTH2 (BioGRID/HPRD) [PMID 10748148]; DBF4B (IntAct) [PMID 31515488]; DCX (IntAct/BioGRID) [PMID 25416956]; DDX3X (BioGRID) [PMID 35844135]; DEPP1 (IntAct/BioGRID) [PMID 19060904]; DKK2 (BioGRID) [PMID 35844135]; DMC1 (IntAct/BioGRID) [PMID 25416956]; DMRT3 (IntAct/BioGRID) [PMID 25416956]; DNAAF4 (BioGRID) [PMID 26871637]; DNAJC13 (BioGRID) [PMID 35844135]; DNASE2B (BioGRID) [PMID 35844135]; DOCK2 (IntAct/BioGRID) [PMID 25416956]; DTWD2 (BioGRID) [PMID 35844135]; DYNC1H1 (BioGRID) [PMID 35844135]; E2F3 (IntAct) [PMID 22157815]; EAF2 (IntAct/BioGRID) [PMID 25416956]; EEF1G (BioGRID) [PMID 35844135]; EFCAB6 (BioGRID) [PMID 35844135]; EFTUD2 (BioGRID) [PMID 35844135].
TRIM23 interacts with EGFR (BioGRID) [PMID 28065597]; EHHADH (IntAct/BioGRID) [PMID 32296183]; EIF2B4 (BioGRID) [PMID 35844135]; EIF2S3 (BioGRID) [PMID 35844135]; EIF3D (IntAct/BioGRID) [PMID 32296183]; ENKD1 (IntAct/BioGRID) [PMID 32296183]; EPN2 (IntAct/BioGRID) [PMID 32296183]; EPS15 (BioGRID) [PMID 35844135]; EPS15L1 (BioGRID) [PMID 35844135]; ERF (BioGRID) [PMID 35844135]; ESR2 (BioGRID) [PMID 29509190]; EXOC3-AS1 (IntAct/BioGRID) [PMID 25416956]; FAF2 (BioGRID) [PMID 35844135]; FAM110A (IntAct/BioGRID) [PMID 25416956, 32296183]; FAM133A (IntAct/BioGRID) [PMID 25416956, 32296183]; FAM161A (IntAct) [PMID 30886144]; FAM193B (IntAct/BioGRID) [PMID 25416956]; FAM83A (IntAct/BioGRID) [PMID 25416956]; FAM90A1 (IntAct/BioGRID) [PMID 25416956, 32296183]; FBF1 (IntAct/BioGRID) [PMID 25416956]; FGFR3 (IntAct) [PMID 32814053]; FHIT (IntAct/BioGRID) [PMID 21988832]; FLAD1 (IntAct/BioGRID/HPRD) [PMID 16189514, 31515488, 32296183]; FXR2 (IntAct/BioGRID) [PMID 19060904]; GAD1 (BioGRID) [PMID 26871637].
TRIM23 interacts with GAPDH (BioGRID) [PMID 35844135]; GATA2 (IntAct/BioGRID) [PMID 25416956, 31515488]; GEM (IntAct/BioGRID/HPRD) [PMID 16189514, 19060904, 31515488, 32296183]; GGA2 (IntAct/BioGRID/HPRD) [PMID 16189514]; GGA3 (IntAct/BioGRID) [PMID 32296183]; GLIDR (BioGRID) [PMID 21516116]; GMCL2 (IntAct/BioGRID) [PMID 25416956]; GPANK1 (IntAct/BioGRID) [PMID 25416956, 30886144, 31515488, 32296183]; GPKOW (IntAct/BioGRID) [PMID 25416956, 31515488]; GPSM1 (BioGRID) [PMID 23718855]; GRIN2C (IntAct) [PMID 32814053]; GSN (IntAct) [PMID 32814053]; H4C1 (BioGRID) [PMID 35844135]; H4C11 (BioGRID) [PMID 35844135]; H4C12 (BioGRID) [PMID 35844135]; H4C13 (BioGRID) [PMID 35844135]; H4C14 (BioGRID) [PMID 35844135]; H4C15 (BioGRID) [PMID 35844135]; H4C16 (BioGRID) [PMID 35844135]; H4C2 (BioGRID) [PMID 35844135]; H4C3 (BioGRID) [PMID 35844135]; H4C4 (BioGRID) [PMID 35844135]; H4C5 (BioGRID) [PMID 35844135]; H4C6 (BioGRID) [PMID 35844135]; H4C8 (BioGRID) [PMID 35844135].
TRIM23 interacts with H4C9 (BioGRID) [PMID 35844135]; HAPLN2 (IntAct/BioGRID) [PMID 32296183]; HAUS1 (IntAct/BioGRID) [PMID 25416956]; HCFC2 (BioGRID) [PMID 35844135]; HGS (IntAct/BioGRID) [PMID 32296183]; HIP1 (IntAct) [PMID 32814053]; HNF4A (BIND) [PMID 14988562]; HNRNPLL (BioGRID) [PMID 26871637, 35844135]; HNRNPM (BioGRID) [PMID 35844135]; HOXB5 (IntAct/BioGRID) [PMID 25416956, 32296183]; HRAS (IntAct) [PMID 32814053]; HRNR (BioGRID) [PMID 35844135]; HSP90AA1 (BioGRID) [PMID 31189704, 35844135]; HSPA9 (BioGRID) [PMID 35844135]; HSPB1 (IntAct/BioGRID) [PMID 32814053, 35844135]; HSPB7 (IntAct/BioGRID) [PMID 25416956]; HUWE1 (BioGRID) [PMID 35844135]; IFFO2 (BioGRID) [PMID 35844135]; IKBKG (BioGRID) [PMID 20724660]; IL16 (IntAct/BioGRID) [PMID 32296183]; INSM2 (BioGRID) [PMID 35844135]; IQCE (IntAct/BioGRID) [PMID 24722188]; IQUB (IntAct/BioGRID) [PMID 25416956, 31515488, 32296183]; JOSD1 (IntAct/BioGRID) [PMID 25416956]; JRK (IntAct/BioGRID) [PMID 32296183].
TRIM23 interacts with KAT5 (IntAct/BioGRID) [PMID 25416956]; KIF1B (IntAct) [PMID 32814053]; KIFC3 (IntAct/BioGRID) [PMID 25416956]; KLHL42 (IntAct/BioGRID) [PMID 25416956, 32296183]; KRT1 (BioGRID) [PMID 35844135]; KRT14 (BioGRID) [PMID 35844135]; KRT6A (IntAct/BioGRID) [PMID 25416956, 25910212]; KRT75 (IntAct/BioGRID) [PMID 32296183]; KRT76 (IntAct/BioGRID) [PMID 32296183]; KRT9 (BioGRID) [PMID 35844135]; LAGE3 (IntAct/BioGRID) [PMID 32296183]; LAMP2 (IntAct) [PMID 32814053]; LDHB (BioGRID) [PMID 35844135]; LENG1 (IntAct/BioGRID) [PMID 32296183]; LGALS14 (IntAct/BioGRID) [PMID 32296183]; LGALS3 (BioGRID) [PMID 27693506]; LGALS8 (IntAct/BioGRID) [PMID 25416956, 27693506, 29892012]; LIG1 (BioGRID) [PMID 35844135]; LINC00526 (IntAct) [PMID 25416956]; LINC01018 (BioGRID) [PMID 25416956]; LMO2 (IntAct/BioGRID) [PMID 25416956]; LMO3 (IntAct/BioGRID) [PMID 32296183]; LNX1 (IntAct/BioGRID/HPRD) [PMID 16189514, 29892012, 31515488]; LRIG2 (BioGRID) [PMID 35844135]; LRRK2 (BioGRID) [PMID 35844135].
TRIM23 interacts with MAGEC3 (BioGRID) [PMID 35844135]; MAP3K7 (BioGRID) [PMID 35844135]; MAPT (IntAct) [PMID 35063084]; MCCC1 (BioGRID) [PMID 35844135]; MCCC2 (BioGRID) [PMID 35844135]; MDM2 (IntAct/BioGRID) [PMID 22493164]; MET (BioGRID) [PMID 35844135]; MKRN3 (IntAct/BioGRID) [PMID 22493164]; MLH1 (IntAct/BioGRID) [PMID 20706999]; MORN4 (IntAct/BioGRID) [PMID 25416956, 32296183]; MRPL4 (IntAct/BioGRID) [PMID 25416956]; MRPL45 (IntAct/BioGRID) [PMID 25416956]; MSRB3 (IntAct/BioGRID) [PMID 32296183]; MTFR2 (IntAct/BioGRID) [PMID 25416956]; MTHFD1 (BioGRID) [PMID 35844135]; MYC (BIND) [PMID 12808131]; MYEF2 (IntAct/BioGRID) [PMID 32296183]; MYH13 (BioGRID) [PMID 35844135]; MYOM1 (IntAct/BioGRID) [PMID 32296183]; MYOZ1 (IntAct/BioGRID) [PMID 32296183]; NAB2 (IntAct/BioGRID) [PMID 32296183]; NCBP2AS2 (BioGRID) [PMID 35844135]; NEDD9 (IntAct/BioGRID) [PMID 32296183]; NEK6 (IntAct/BioGRID) [PMID 25416956, 29892012]; NFU1 (IntAct/BioGRID) [PMID 25416956].
TRIM23 interacts with NME8 (IntAct/BioGRID) [PMID 28514442, 33961781]; NOXA1 (IntAct/BioGRID) [PMID 32296183]; NPM1 (BioGRID) [PMID 35844135]; NTAQ1 (IntAct/BioGRID) [PMID 32296183]; NUDT21 (IntAct/BioGRID) [PMID 32296183]; NXT2 (IntAct/BioGRID) [PMID 25416956]; OR2T12 (BioGRID) [PMID 25416956]; OSBPL2 (BioGRID) [PMID 35844135]; PC (BioGRID) [PMID 35844135]; PCCA (BioGRID) [PMID 35844135]; PCCB (BioGRID) [PMID 35844135]; PCNA (BioGRID) [PMID 35844135]; PDCD6IP (BioGRID) [PMID 35844135]; PDE4D (BioGRID) [PMID 21516116]; PES1 (BioGRID) [PMID 34782005]; PFN1 (BioGRID) [PMID 35844135]; PHF1 (IntAct/BioGRID) [PMID 25416956, 31515488]; PIAS2 (IntAct/BioGRID) [PMID 25416956]; PIK3R2 (IntAct/BioGRID) [PMID 25416956]; PITX1 (IntAct/BioGRID) [PMID 24722188, 32296183]; PJA1 (BioGRID) [PMID 35844135]; PKHD1L1 (BioGRID) [PMID 35844135]; PKLR (BioGRID) [PMID 35844135]; PKM (BioGRID) [PMID 35844135]; PKP4 (IntAct/BioGRID) [PMID 25416956].
TRIM23 interacts with PLEKHA2 (IntAct/BioGRID) [PMID 32296183]; POLI (IntAct/BioGRID) [PMID 19060904]; POLL (IntAct/BioGRID) [PMID 25416956]; POM121 (IntAct/BioGRID/HPRD) [PMID 16189514, 32296183]; POM121C (BioGRID/HPRD) [PMID 16189514, 32296183]; POTEB (IntAct) [PMID 28514442]; POTEB2 (BioGRID) [PMID 28514442, 33961781]; POTEB3 (IntAct/BioGRID) [PMID 28514442]; PPIA (BioGRID) [PMID 35844135]; PPIL2 (IntAct/BioGRID) [PMID 25416956]; PPL (BioGRID) [PMID 35844135]; PPP1R15B (IntAct/BioGRID) [PMID 32296183]; PPP1R18 (IntAct/BioGRID) [PMID 25416956]; PRPF18 (IntAct/BioGRID) [PMID 32296183]; PRPF31 (IntAct/BioGRID) [PMID 30886144, 32296183]; PSMA1 (IntAct/BioGRID) [PMID 19060904, 25416956, 30886144]; PSMA5 (BioGRID) [PMID 35844135]; PSMB1 (IntAct/BioGRID) [PMID 32296183]; RAB23 (BioGRID) [PMID 35844135]; RACK1 (BioGRID) [PMID 35844135]; RAD18 (IntAct/BioGRID) [PMID 22493164]; RAMAC (IntAct/BioGRID) [PMID 25416956, 32296183]; RAN (IntAct/BioGRID) [PMID 32814053, 35844135]; RARA (BioGRID) [PMID 35844135]; RBM15B (IntAct/BioGRID) [PMID 28514442, 33961781].
TRIM23 interacts with RCAN3 (IntAct/BioGRID) [PMID 32296183]; REPIN1 (BioGRID) [PMID 33961781]; RFC3 (BioGRID) [PMID 35844135]; RIBC1 (IntAct/BioGRID) [PMID 32296183]; RIBC2 (IntAct/BioGRID/HPRD) [PMID 16189514]; RIGI (BioGRID) [PMID 32513696]; RIN1 (IntAct/BioGRID) [PMID 32296183]; RNF126 (IntAct/BioGRID) [PMID 22493164]; RNF213 (IntAct/BioGRID) [PMID 25416956, 35844135]; RNF32 (IntAct/BioGRID) [PMID 22493164]; RNF34 (IntAct/BioGRID) [PMID 22493164]; RNF6 (BioGRID) [PMID 26871637]; RPL13 (BioGRID) [PMID 35844135]; RPL17 (BioGRID) [PMID 35844135]; RPL18 (BioGRID) [PMID 35844135]; RPL18A (BioGRID) [PMID 35844135]; RPL24 (BioGRID) [PMID 35844135]; RPL27A (BioGRID) [PMID 35844135]; RPL28 (BioGRID) [PMID 35844135]; RPL29 (BioGRID) [PMID 35844135]; RPL3 (BioGRID) [PMID 35844135]; RPL4 (BioGRID) [PMID 35844135]; RPL6 (BioGRID) [PMID 35844135]; RPL7 (BioGRID) [PMID 35844135]; RPL7A (BioGRID) [PMID 35844135].
TRIM23 interacts with RPL8 (BioGRID) [PMID 35844135]; RPS11 (BioGRID) [PMID 35844135]; RPS14 (BioGRID) [PMID 35844135]; RPS2 (BioGRID) [PMID 35844135]; RPS27A (BioGRID) [PMID 35844135]; RPS28 (BioGRID) [PMID 35844135]; RPS3 (BioGRID) [PMID 35844135]; RPS5 (BioGRID) [PMID 35844135]; RPS6 (BioGRID) [PMID 35844135]; RSL1D1 (BioGRID) [PMID 35844135]; RSRC2 (IntAct/BioGRID) [PMID 25416956]; RTP5 (IntAct/BioGRID) [PMID 25416956]; RUFY1 (IntAct/BioGRID) [PMID 32296183]; RYR2 (BioGRID) [PMID 35844135]; SCARF2 (BioGRID) [PMID 35844135]; SCNM1 (IntAct/BioGRID) [PMID 30886144, 32296183]; SET (IntAct/BioGRID) [PMID 28514442, 33961781]; SF1 (IntAct/BioGRID/HPRD) [PMID 16189514]; SH2D4A (IntAct/BioGRID) [PMID 25416956]; SIAH1 (IntAct/BioGRID) [PMID 25416956]; SIGMAR1 (HPRD) [PMID 11331580]; SIRPA (BioGRID) [PMID 32296183]; SLC25A19 (BioGRID) [PMID 35844135]; SLC25A6 (IntAct/BioGRID) [PMID 25416956]; SMG9 (IntAct/BioGRID) [PMID 25416956, 32296183].
TRIM23 interacts with SNAI1 (IntAct/BioGRID) [PMID 25416956, 31515488, 32296183]; SNAI2 (IntAct/BioGRID) [PMID 25416956]; SNRPB (IntAct/BioGRID) [PMID 25416956]; SNRPB2 (IntAct/BioGRID) [PMID 32296183]; SNW1 (IntAct/BioGRID) [PMID 32296183]; SORBS3 (IntAct/BioGRID) [PMID 25416956, 32296183]; SPG21 (IntAct/BioGRID) [PMID 25416956]; SQSTM1 (BioGRID) [PMID 28871090]; STK19 (IntAct/BioGRID) [PMID 25416956]; SUMO1P1 (IntAct/BioGRID) [PMID 25416956]; SURF6 (BioGRID) [PMID 35844135]; TACO1 (IntAct/BioGRID) [PMID 32296183]; TAF1 (BIND) [PMID 12808131]; TARDBP (IntAct) [PMID 32814053]; TASOR2 (IntAct/BioGRID) [PMID 25416956]; TBC1D22B (IntAct/BioGRID) [PMID 25416956, 29892012, 31515488, 32296183]; TBK1 (BioGRID) [PMID 28871090, 31189704]; TCEA2 (IntAct/BioGRID) [PMID 32296183]; TCEANC (IntAct/BioGRID) [PMID 32296183]; TEPSIN (IntAct/BioGRID) [PMID 32296183]; TLE5 (IntAct) [PMID 30886144]; TMEM263 (BioGRID) [PMID 35844135]; TMSB4X (BioGRID) [PMID 25416956]; TNFAIP3 (IntAct/BioGRID) [PMID 25416956, 32296183]; TOMM22 (BioGRID) [PMID 35844135].
TRIM23 interacts with TP53 (BioGRID) [PMID 32227572]; TRAF1 (IntAct/BioGRID) [PMID 25416956]; TRAIP (IntAct/BioGRID) [PMID 22493164]; TRIM27 (IntAct/BioGRID/HPRD) [PMID 11331580, 22493164]; TRIM28 (BioGRID) [PMID 11331580]; TRIM29 (IntAct/BioGRID) [PMID 11331580, 25416956, 31515488]; TRIM31 (BioGRID/HPRD) [PMID 11331580]; TRIM32 (BioGRID) [PMID 11331580]; TRIM42 (IntAct/BioGRID) [PMID 25416956]; TRIM55 (IntAct/BioGRID) [PMID 22493164, 31391242]; TRIM6 (BioGRID) [PMID 11331580]; TRIM63 (BioGRID) [PMID 31391242]; TROAP (IntAct/BioGRID) [PMID 19060904, 25416956]; TSEN54 (IntAct/BioGRID) [PMID 32296183]; TSG101 (IntAct/BioGRID) [PMID 19549727]; TSHZ3 (IntAct/BioGRID) [PMID 25416956]; TUBA1C (BioGRID) [PMID 35844135]; TUBA8 (BioGRID) [PMID 32296183]; TUBB (BioGRID) [PMID 35844135]; TUBB2A (BioGRID) [PMID 35844135]; TUBB4B (BioGRID) [PMID 35844135]; TUFM (BioGRID) [PMID 35844135]; TXNDC5 (BioGRID) [PMID 25416956]; TXNDC9 (BioGRID) [PMID 35844135]; UBA1 (IntAct) [PMID 25260751].
TRIM23 interacts with UBAC2 (BioGRID) [PMID 35844135]; UBC (BioGRID) [PMID 28681414]; UBE2D1 (BioGRID) [PMID 15684077, 16413270]; UBE2D2 (BioGRID) [PMID 15684077, 16413270, 28681414]; UBE2D3 (BioGRID) [PMID 15684077, 16413270, 28681414, 33957127]; UBE2D4 (BioGRID) [PMID 28681414]; UBE2E1 (BioGRID) [PMID 15684077, 16413270, 17118964, 28681414]; UBE2E2 (IntAct/BioGRID) [PMID 19549727]; UBE2H (IntAct/BioGRID) [PMID 19549727]; UBE2I (IntAct/BioGRID) [PMID 19549727, 21516116, 25416956]; UBE2L3 (BioGRID) [PMID 29643511]; UBE2N (IntAct/BioGRID) [PMID 25260751, 28681414]; UBE2U (IntAct/BioGRID) [PMID 19549727]; UBE2V1 (IntAct) [PMID 25260751]; UBE2W (BioGRID) [PMID 28681414]; UBOX5 (IntAct/BioGRID) [PMID 22493164]; UBQLN1 (IntAct/BioGRID) [PMID 32296183, 32814053]; USP2 (IntAct/BioGRID) [PMID 23105109, 32296183]; USP20 (IntAct/BioGRID) [PMID 25416956, 30886144]; USP21 (BioGRID) [PMID 23105109]; USP28 (BioGRID) [PMID 33961781]; UTP23 (IntAct/BioGRID) [PMID 25416956]; VGLL1 (IntAct/BioGRID) [PMID 32296183]; VIRMA (BioGRID) [PMID 29507755]; VPS13C (BioGRID) [PMID 35844135].
TRIM23 interacts with VPS45 (BioGRID) [PMID 35844135]; WDR25 (IntAct/BioGRID) [PMID 25416956]; WFS1 (IntAct) [PMID 32814053]; XPO7 (BioGRID) [PMID 35844135]; YBX1 (BioGRID) [PMID 35844135]; ZBTB16 (IntAct/BioGRID) [PMID 32296183]; ZBTB4 (IntAct/BioGRID) [PMID 32296183]; ZC2HC1C (IntAct/BioGRID) [PMID 25416956, 32296183]; ZFAND2A (IntAct/BioGRID) [PMID 32296183]; ZNF20 (IntAct/BioGRID) [PMID 32296183]; ZNF250 (IntAct/BioGRID/HPRD) [PMID 16189514, 32296183]; ZNF326 (BioGRID) [PMID 35844135]; ZNF408 (IntAct/BioGRID) [PMID 32296183]; ZNF417 (IntAct/BioGRID) [PMID 30886144, 32296183]; ZNF474 (IntAct/BioGRID) [PMID 32296183]; ZNF564 (IntAct/BioGRID) [PMID 25416956, 32296183]; ZNF581 (IntAct/BioGRID/HPRD) [PMID 16189514, 25416956, 31515488, 32296183]; ZNF587 (IntAct/BioGRID) [PMID 32296183]; ZNF688 (BioGRID) [PMID 26871637]; ZNF785 (BioGRID) [PMID 26871637]; ZNF835 (IntAct/BioGRID) [PMID 32296183]; ZNF865 (BioGRID) [PMID 35844135].
TRIM23 is in a complex with NAA15 (CORUM) [PMID 15496142].